# metal ion transmembrane transporter activity

Organism: Candida tropicalis MYA-3404
Source: Gene Ontology annotations
Aspect: molecular function
Evidence codes: IEA electronic annotation

Enables the transfer of metal ions from one side of a membrane to the other.

Genes annotated directly: enables, IEA (12):
- ALR1 (Mg(2+) transporter)
- CNH1 (Cnh1p)
- CTRG_01411 (Zn(2+) transporter)
- CTRG_01741 (NRAMP family metal ion transporter)
- CTRG_01848 (uncharacterized protein)
- CTRG_01849 (uncharacterized protein)
- CTRG_03659 (divalent metal ion transporter)
- CTRG_06184 (Mn(2+) transporter)
- MNR2 (putative Mg(2+) transporter)
- MRS2 (Mrs2p)
- ZRT1 (Zrt1p)
- ZRT2 (low-affinity Zn(2+) transporter)

Further genes annotated to more specific terms (20):
- ARR3 (Arr3p)
- CCH1 (Cch1p)
- CNT (Cntp)
- CRP1 (Crp1p)
- CTR1 (high-affinity Cu transporter)
- CTR2 (low-affinity Cu transporter)
- CTRG_02046 (uncharacterized protein)
- CTRG_02912 (uncharacterized protein)
- CTRG_03757 (copper transporter family protein)
- FTR1 (high-affinity iron permease)
- FTR2 (Ftr2p)
- HAK1 (Hak1p)
- MID1 (Mid1p)
- MRS4 (Fe(2+) transporter)
- NHX1 (bifunctional K:H/Na:H antiporter)
- PMR1 (Ca(2+)/Mn(2+)-transporting P-type ATPase)
- TOK1 (Tok1p)
- TRK1 (Trk1p)
- VCX1 (Vcx1p)
- WAL1 (actin-binding protein)

Identifier: GO:0046873
Parent terms: is a monoatomic cation transmembrane transporter activity
Child terms with annotated genes: potassium ion transmembrane transporter activity (5); sodium ion transmembrane transporter activity (4); calcium ion transmembrane transporter activity (4); magnesium ion transmembrane transporter activity (3); transition metal ion transmembrane transporter activity (12); metal cation:monoatomic cation antiporter activity (3)
